Organism: Homo sapiens
Source: Enrichr library Rummagene transcription factors
Set type: gene sets mined from supplementary tables of open-access papers
Resource: https://rummagene.com/

Genes (11):
- POGK (pogo transposable element derived with KRAB domain)
- ZFP1 (ZFP1 zinc finger protein)
- ZNF354A (zinc finger protein 354A)
- ZNF486 (zinc finger protein 486)
- ZNF506 (zinc finger protein 506)
- ZNF583 (zinc finger protein 583)
- ZNF644 (zinc finger protein 644)
- ZNF679 (zinc finger protein 679)
- ZNF722 (zinc finger protein 722)
- ZNF735 (zinc finger protein 735)
- ZNF880 (zinc finger protein 880)

Set: PMC10298087-ijms-24-09830.pdf-0-ZNF20 ZNF20
Study: PMC10298087
